# gamma-tubulin complex

Organism: Bos taurus
Source: Gene Ontology annotations
Aspect: cellular component
Evidence codes: IBA biological aspect of ancestor; IEA electronic annotation

A multiprotein complex composed of gamma-tubulin and other non-tubulin proteins. Gamma-tubulin complexes are localized to microtubule organizing centers, and play an important role in the nucleation of microtubules. The number and complexity of non-tubulin proteins associated with these complexes varies between species.

Genes annotated directly (5):
- TOPORS (TOP1 binding arginine/serine rich protein, E3 ubiquitin ligase): part of, IEA
- TUBGCP3 (tubulin gamma complex component 3): part of, IBA
- TUBG2 (tubulin gamma 2): part of, IEA
- BLOC1S2 (biogenesis of lysosomal organelles complex 1 subunit 2): part of, IBA; IEA
- TUBG1 (tubulin gamma 1): part of, IEA

Further genes annotated to more specific terms (4):
TUBGCP6 MZT2B NME7 MZT1

Identifier: GO:0000930
Parent terms: is a protein-containing complex; part of microtubule organizing center
Child terms with annotated genes: gamma-tubulin ring complex (6)
